BMS-275183
Homo sapiens, Probes & Drugs

Targets (15):
- TUBB6 (tubulin beta 6 class V): stabiliser; drug target
- TUBB2A (tubulin beta 2A class IIa): stabiliser; drug target
- TUBB4A (tubulin beta 4A class IVa): stabiliser; drug target
- TUBB3 (tubulin beta 3 class III): stabiliser; drug target
- TUBB1 (tubulin beta 1 class VI): stabiliser; drug target
- TUBA1B (tubulin alpha 1b): stabiliser; drug target
- TUBB2B (tubulin beta 2B class IIb): stabiliser; drug target
- TUBA3C (tubulin alpha 3c): stabiliser; drug target
- TUBB (tubulin beta class I): stabiliser; drug target
- TUBB8 (tubulin beta 8 class VIII): stabiliser; drug target
- TUBA1A (tubulin alpha 1a): stabiliser; drug target
- TUBA4A (tubulin alpha 4a): stabiliser; drug target
- TUBB4B (tubulin beta 4B class IVb): stabiliser; drug target
- TUBA1C (tubulin alpha 1c): stabiliser; drug target
- TUBA3E (tubulin alpha 3e): stabiliser; drug target
